# electron transfer activity

Organism: Drosophila melanogaster
Source: Gene Ontology annotations
Aspect: molecular function
Evidence codes: IBA biological aspect of ancestor; IDA direct assay; IEA electronic annotation; IMP mutant phenotype; ISS sequence or structural similarity; NAS non-traceable author statement

A molecular function representing the directed movement of electrons from one molecular entity to another, typically mediated by electron carriers or acceptors, resulting in the transfer of energy and/or the reduction-oxidation (redox) transformation of chemical species. This activity is fundamental to various biological processes, including cellular respiration and photosynthesis, as well as numerous enzymatic reactions involved in metabolic pathways.

Genes annotated directly (8):
- CG5157 (uncharacterized protein): enables, IMP PMID:40592826
- CIAPIN1 (Cytokine induced apoptosis inhibitor 1): enables, ISS; IEA
- Cyt-c-d (Cytochrome c distal): enables, IDA PMID:2987802; IEA; IBA
- Cyt-c-p (Cytochrome c proximal): enables, IDA PMID:2987802; IEA; IBA
- Etfb (Electron transfer flavoprotein beta subunit): contributes to, NAS (occurs in mitochondrial matrix) PMID:15693940; IDA PMID:22580358 | enables, IEA; ISS; IBA
- Fdx1 (Ferredoxin 1): enables, ISS; IBA
- Fdx2 (Ferredoxin 2): enables, ISS; IBA
- wal (walrus): contributes to, NAS (occurs in mitochondrial matrix) PMID:15693940; IDA PMID:22580358 | enables, IEA; ISS; IBA

Genes annotated directly: enables, IEA (8):
SdhB, Cyt-c1, Cyt-c1L, SdhC, SdhBL, mt:Cyt-b, SdhCL, mt:CoIII

Further genes annotated to more specific terms (23):
- Etf-QO (Electron transfer flavoprotein-ubiquinone oxidoreductase)
- mt:CoI (mitochondrial Cytochrome c oxidase subunit I)
- mt:CoII (mitochondrial Cytochrome c oxidase subunit II)
- mt:ND1 (mitochondrial NADH-ubiquinone oxidoreductase chain 1)
- mt:ND2 (mitochondrial NADH-ubiquinone oxidoreductase chain 2)
- mt:ND3 (mitochondrial NADH-ubiquinone oxidoreductase chain 3)
- mt:ND4 (mitochondrial NADH-ubiquinone oxidoreductase chain 4)
- mt:ND4L (mitochondrial NADH-ubiquinone oxidoreductase chain 4L)
- mt:ND5 (mitochondrial NADH-ubiquinone oxidoreductase chain 5)
- mt:ND6 (mitochondrial NADH-ubiquinone oxidoreductase chain 6)
- ND-20 (NADH dehydrogenase (ubiquinone) 20 kDa subunit)
- ND-20L (NADH dehydrogenase (ubiquinone) 20 kDa subunit-like)
- ND-23 (NADH dehydrogenase (ubiquinone) 23 kDa subunit)
- ND-24 (NADH dehydrogenase (ubiquinone) 24 kDa subunit)
- ND-24L (NADH dehydrogenase (ubiquinone) 24 kDa subunit-like)
- ND-30 (NADH dehydrogenase (ubiquinone) 30 kDa subunit)
- ND-49 (NADH dehydrogenase (ubiquinone) 49 kDa subunit)
- ND-49L (NADH dehydrogenase (ubiquinone) 49 kDa subunit-like)
- ND-51 (NADH dehydrogenase (ubiquinone) 51 kDa subunit)
- ND-51L1 (NADH dehydrogenase (ubiquinone) 51 kDa subunit-like 1)
- ND-51L2 (NADH dehydrogenase (ubiquinone) 51 kDa subunit-like 2)
- ND-75 (NADH dehydrogenase (ubiquinone) 75 kDa subunit)
- RFeSP (Rieske iron-sulfur protein)

Identifier: GO:0009055
Parent terms: is a molecular_function
Child terms with annotated genes: cytochrome-c oxidase activity (3); electron-transferring-flavoprotein dehydrogenase activity (1); quinol-cytochrome-c reductase activity (4); NADH dehydrogenase (ubiquinone) activity (19)
